Organism: Gallus gallus
Source: Gene Ontology annotations
Aspect: biological process
Evidence codes: IEA electronic annotation

Genes annotated directly: involved in, IEA (6):
SCRN3, TRPV1, MMP24, EPHB1, LOC395944, ANO1

GO term: detection of temperature stimulus involved in sensory perception of pain
The series of events involved in the perception of pain in which a temperature stimulus is received and converted into a molecular signal.
Identifier: GO:0050965
Synonyms: perception of pain, detection of temperature stimulus; perception of pain, sensory detection of temperature stimulus; perception of pain, sensory transduction of temperature stimulus; sensory detection of temperature stimulus during perception of pain; sensory detection of thermal stimulus during sensory perception of pain; sensory perception of pain, sensory detection of thermal stimulus
Parent terms: is a detection of temperature stimulus involved in sensory perception; part of sensory perception of pain
